regulation of entry of bacterium into host cell
Homo sapiens, Gene Ontology annotations

Any process that modulates the frequency, rate or extent of entry of bacterium into host cell.

Identifier: GO:2000535
Synonyms: regulation of bacterial entry into host cell; regulation of invasion of bacteria into host cell
Parent terms: is a modulation by symbiont of entry into host
Regulates: regulates entry of bacterium into host cell
Child terms with annotated genes: negative regulation of entry of bacterium into host cell (2)
Aspect: biological process
Evidence codes: IDA direct assay; IMP mutant phenotype

Genes annotated directly (5):
- CAV1 (caveolin 1): involved in, IDA PMID:24625804
- CXCL8 (C-X-C motif chemokine ligand 8): involved in, IMP (occurs in neutrophil) PMID:26829648
- EXOC2 (exocyst complex component 2): involved in, IMP PMID:20579884
- EXOC7 (exocyst complex component 7): involved in, IMP PMID:20579884
- FUCA2 (alpha-L-fucosidase 2): involved in, IMP in interaction with taxon 210 PMID:19666478

Further genes annotated to more specific terms (2):
KRT6A, ITGAV
